Disease: endomyocardial fibrosis
Species: Drosophila melanogaster
Database: Alliance of Genome Resources disease annotations
Description: A condition characterized by the thickening of the ventricular ENDOCARDIUM and subendocardium (MYOCARDIUM), seen mostly in children and young adults in the TROPICAL CLIMATE. The fibrous tissue extends from the apex toward and often involves the HEART VALVES causing restrictive blood flow into the respective ventricles (CARDIOMYOPATHY, RESTRICTIVE).
Identifier: DOID:12932
Synonyms: African endomyocardial fibrosis; Becker's disease; Endomyocardial Fibroses; endomyocardial sclerosis; obscure African cardiomyopathy
Parent terms: is a cardiomyopathy; is a restrictive cardiomyopathy
Evidence codes: IEA electronic annotation

Associated genes (3):
- Ance (Angiotensin converting enzyme): marker via orthology, IEA based on Ace (Rno)
- Ccn (Ccn): marker via orthology, IEA based on Ccn2 (Rno)
- Acer (Angiotensin-converting enzyme-related): marker via orthology, IEA based on Ace (Rno)
